# B cell activation

Organism: Danio rerio
Source: FishEnrichr library Phenotype GeneRIF
Set type: genes linked to the term through PubMed papers that mention both

Genes (10):
192346, aicda, bcl10, cd209, cd79a, gdf6a, havcr1, ighz, rag1, tshr
